endometriosis of pelvic peritoneum
Homo sapiens, Rat Genome Database disease ontology annotations

A female reproductive system disease characterized by the growth of endometrial tissue that is located in the pelvic peritoneum.

Identifier: DOID:11429
Parent terms: is a endometriosis
Evidence codes: IEP expression pattern

Genes annotated directly (1):
- CD68 (CD68 molecule): IEP PMID:19136478
